RNA polymerase I preinitiation complex assembly
Xenopus tropicalis, Gene Ontology annotations

The formation of a large multiprotein-DNA complex that self-assembles on gene promoter through the sequential recruitment of the general initiation factors that compose the preinitiation complex (PIC) (which includes including UBF, SL1, RRN3 and TBP in human). The PIC engages RNA polymerase I on its DNA template strand and sparks polymerization of the first few RNA nucleotides.

Identifier: GO:0001188
Synonyms: RNA polymerase I transcriptional preinitiation complex assembly
Parent terms: is a transcription preinitiation complex assembly; part of transcription initiation at RNA polymerase I promoter
Aspect: biological process
Evidence codes: IBA biological aspect of ancestor; IEA electronic annotation; ISS sequence or structural similarity

Genes annotated directly (2):
- taf1b (TATA-box binding protein associated factor, RNA polymerase I, B): acts upstream of or within, IEA; ISS
- polr1e (polymerase (RNA) I polypeptide E): involved in, IBA
